Organism: Homo sapiens
Source: Probes & Drugs

Targets (11):
- KDM2A (lysine demethylase 2A): biochemical pActivity 4.4
- KDM3A (lysine demethylase 3A): biochemical pActivity 4.52
- KDM3B (lysine demethylase 3B): biochemical pActivity 4.1
- KDM4A (lysine demethylase 4A): biochemical pActivity 5.0
- KDM4C (lysine demethylase 4C): biochemical pActivity 5.32
- KDM5A (lysine demethylase 5A): biochemical pActivity 5.77
- KDM5B (lysine demethylase 5B): inhibitor; biochemical pActivity 7.72
- KDM5C (lysine demethylase 5C): biochemical pActivity 7.16
- KDM5D (lysine demethylase 5D): biochemical pActivity 6.91
- KDM6B (lysine demethylase 6B): biochemical pActivity 4.0
- PHF8 (PHD finger protein 8): biochemical pActivity 5.0

Compound: KDOAM25
